# morphogenesis of an epithelial sheet (GO:0002011)

Organism: Danio rerio
Source: FishEnrichr library GO Biological Process 2018
Set type: genes annotated to a Gene Ontology biological process

Genes (30):
afp4, bcl2l10, ctsba, cyp11a1.1, ezrb, foxc1a, fscn1a, fzd10, fzd7a, fzd7b, kcnb1, lmx1ba, lmx1bb, nanog, pals1a, phactr4a, phactr4b, pitx2, popdc1, pou5f3, sfrp1a, sfrp5, sox11a, sox11b, sox4a,
sox4b, tbx5a, tln1, vax1, vax2
